GO term: negative regulation of rDNA heterochromatin formation
Species: Schizosaccharomyces pombe
Database: Gene Ontology annotations
Description: Any process that decreases the rate, frequency, or extent of ribosomal DNA heterochromatin formation.
Identifier: GO:0061188
Synonyms: negative regulation of ribosomal DNA heterochromatin assembly; negative regulation of ribosomal DNA heterochromatin formation
Parent terms: is a negative regulation of heterochromatin formation; is a regulation of rDNA heterochromatin formation
Regulates: negatively regulates rDNA heterochromatin formation
Aspect: biological process
Evidence codes: EXP inferred from experiment; IBA biological aspect of ancestor; IMP mutant phenotype

Genes annotated directly (5):
- gad8 (serine/threonine protein kinase (AGC family) Gad8): involved in, EXP PMID:41258116
- cti6 (Rpd3L histone deacetylase complex PHD finger subunit Cti6): involved in, IBA
- tor1 (TORC2 serine/threonine protein kinase Tor1): involved in, EXP PMID:41258116
- tor2 (TORC1 serine/threonine protein kinase Tor2): involved in, IMP PMID:37913773
- cbp1 (ARS-binding protein Cbp1): involved in, IMP PMID:40132111
